MEF2D (myocyte enhancer factor 2D)
Homo sapiens, DoRothEA, low-confidence levels D and E

Confidence scale: A (highest, curated) to E (lowest, predicted from motifs or co-expression)

Confidence E, negative mode of regulation (1):
SOST

Confidence E, positive mode of regulation (1097):
SETD6 ZBTB16 SH2D4A MAP3K3 CPNE4 GCNT1 CT55 TNS1 PKD1 PLEKHG3 ZNF619 URI1 CCDC28A MYADM FOXC1 PHLDB2 MYOM1 RASL12 H3C1 HNRNPL ELOVL6 GET1 RAB3D FGFR1 PHF20
BCL2L13 ADAT1 GOT1 CNNM2 CGREF1 NFE2L3 LIPA HTN3 TPMT KAT5 MAST2 FBXO42 GORAB MEF2A DAPK3 TSC22D1 UNC5D SPEG MYLK ALG8 SLC30A4 GZF1 TTC19 RNF216 ZNRF3
USF3 HBB SARDH SOD3 CDKL5 CELF2 SMPD2 LMNA COL4A6 FAM13A AKR1A1 SLC12A8 ADAMTS15 LMTK2 DEFB114 NME1 MRPL51 DCLK1 KRTAP24-1 NUP43 SLC4A4 UST SLC25A39 ABCA5 SERPINB6
KRT77 CALD1 SLX4IP HRC CLIP3 FAM163A ITGA10 SCRN1 DPP6 LARGE1 ENO1 ERRFI1 KCNH8 PRORY ACP3 SCN11A LZTS2 SLC26A10P DEPDC5 NAT1 ARHGAP1 ATP1A2 NANOGNB FAM168B CPT1B
NR1H2 DHX8 ATL3 GNAI2 GOSR1 PGM3 STEAP3 PTPRH ERLIN1 DHX15 PHF1 OTUD7A CIBAR1 DPF2 RYR2 EFHD1 OXA1L PARD3 GSN NDRG3 PELI3 KLF2 DEPP1 CSPG4 GABRB2
GTPBP1 TXN2 SPTBN1 SLC19A2 CYP4F2 PTPRO KLF6 H3-5 RRAD MYO1C MRAS VAMP2 CEP68 RNF34 NDEL1 DDN ITSN1 PHF19 EPHA1 CACNA1C GABPA SPARCL1 MXRA7 LINC03043 EZH2
MID1 CAB39L VASN TNRC6C IGF1R RBAK GLUL OCRL CSTA ACKR3 LMOD1 ANKRD40 STAT5B MPP2 TSPO ROCK1 CRMP1 C10orf55 GAB2 DAAM2 STK10 TRIM33 ZNF195 WWC3 TSPYL2
FGF12 ZSWIM8 FAXDC2 CAT KLHL21 MRTFA ATP8B2 GSTA4 MTHFR FAM241A ESYT2 RAI2 KCNE1 FYRD1 DAZAP1 RABGAP1 MCTS1 CAMK2G UGT2B4 GALNT14 CFC1B ARHGEF17 GJA8 CDK13 CRLS1
CLCN1 FOXK1 CKB SPMIP2 MRPL52 PROX2 TASOR NEXN CAPZA1 MOAP1 NUDT8 MYCBP GRK5 RIN2 NPIPB3 CORO7 KCNAB1 MKS1 PDLIM5 SIKE1 CATSPER2 DENND2D HS6ST3 PDIA5 ZNF385D
COX7A1 SYNM DDX24 NFATC2IP ZNF451 LYPLA2 ATP13A2 STYXL1 KANK2 IGFL2 CMTR2 OXR1 WTIP KDM5B KRTAP19-4 DENND3 FAABTP SETBP1 PGD KCNJ9 HIPK1 CYBC1 KLHL26 VIRMA GSS
USP2 ANKMY1 STX1B ANKDD1A HACD1 FHL2 LAMC1 ITGBL1 KDELR2 MOG C9orf72 RYK CYRIB RCAN2 VNN2 MT1E ALPK1 SNAP47 FOXK2 KIAA0319 PDAP1 SEM1 LDHA TNRC18 SHKBP1
FNBP1 NXPE3 OR5J2 SLC25A42 NFATC2 SKI OR10H5 NTN1 CRYGA CALCOCO1 FXYD6 NAPA PGK2 SRF VDAC1 APLP2 PSMG3 GABRA3 TACC1 USP11 TNFRSF10A DHRS1 UBTFL1 OSBPL9 MNT
DVL3 CD244 MRPL12 DNTTIP2 MSMO1 DPAGT1 ESD PHLPP2 NHLH2 NEK6 DYNC2I1 GPR107 HDAC5 CISD2 AKT3 TSLIG3A ZNF273 ZNF331 AXL CCDC167 XRN1 SLC45A1 SLC26A6 TMEM132A THBS2
PLIN2 SHROOM2 IVL GPATCH2L RBPMS2 SYNPO2L ERC1 DBR1 TRPC7 DYNC1I1 APRT PDE12 DYRK1A SPAG11B TEX47 NID1 MAPRE2 TMEM231 JAZF1 DNMT1 OR51E1 FHL5 TBC1D1 BCL9L TXNDC17
BLK GALNT17 CSMD2 C3orf62 KDM1B XRN2 DMPK ISOC1 CNNM4 HIPK4 ZBTB18 MN1 CDY2A ERF PIK3AP1 MAFA MAP1LC3A PHLDB1 TP53INP2 RIMBP2 EFNA4 HABP4 CCDC102B TMEM183A CCDC144A
CLPP NPNT RGS14 SUN2 CRTC3 PRPF8 IPCEF1 EVI2B KCNJ15 IFNA1 LSM7 STIM1 ECE1 BACE1 PPA1 ZER1 NDRG2 LRRC8C EPS15L1 PER1 HEYL UBAP2L SLC35E2B HDDC2 TOM1L2
GATAD2B FKBP3 ST6GALNAC5 PTPRD NPIPA3 UCHL3 CARNMT1 LECT2 NFE2L1 MRPS34 NME4 MSRB3 CCN2 CNNM1 NPIPA5 CASP6 TNKS EYA1 ABL1 PDE6G C8orf76 MIA2 HCRTR2 FLNA CERS5
JPT2 SCO2 TOB1 RAPGEF1 NTRK2 FASTKD3 RNF19B LRRN4CL TRPM8 PDLIM7 TIMP3 PCBP2 TRIM38 PCDHB3 KCTD20 JMY TMEM177 NXPH3 ENOX2 TAS2R8 ADCK1 PARP6 NPEPPS XIRP2 OR2B6
VN1R1 DENND10 CRAMP1 ASMTL TDRD12 MIER1 PACSIN2 ABRACL SLC22A6 ZHX2 PKD2 NEDD9 ADARB1 RGS7BP SCHIP1 DIAPH1 ADCY5 SYN3 MED1 TMPRSS15 LDHD GTF3C6 LATS2 NPIPB5 STAC
QTGAL MAP9 OOEP PLN NOPCHAP1 DIP2C SNX5 FRY ATG2A METTL22 TTLL4 SQSTM1 UBE2H HNRNPUL1 BTBD3 BKGD HEATR4 EPM2A SUMO1 CAND2 MYLK3 CSRP1 DENND5A CORO7-PAM16 TNFRSF1A
DZANK1 ITPR1 NFATC1 B3GALNT2 TOB2 ADGB MECP2 CHCHD1 KLF15 SVIL ATP11B PPEF2 ARHGEF3 SRPRB CETP PCLAF PPP1R12B B4GALNT3 PHF13 GGCT SLC2A4 BCL7A LIMCH1 ARSL KLF9
AKAP12 EEF1E1 ASB18 MPHOSPH6 PSMA1 MGAT4D ACSBG1 BCL2L2 SCARA5 HSPA14 AFP GDI1 ARL8A TOMM70 CTAGE9 FHL1 EPB41L4A CD99L2 LDB3 TOP2A DMWD ARIH1 GNL1 RANBP1 RHOV
TNRC6B FANCA RNASE8 DEFB112 ZHX3 CPED1 NAB2 GGH LTBP4 KLF7 NLRX1 ARHGEF7 MAGED1 AMZ2 CDY1 CATSPER1 TSPAN17 S100A8 OTUD5 SORBS1 C2orf92 RPL27A ATP5MF PRR27 TMEM79
OSTC RAPGEF5 DUSP8 AKAP13 ZBTB47 KTN1 ETV6 KIAA0825 TJP3 RIPOR1 SYNE1 PRELID3A PPIL1 PDZRN3 REEP1 AHDC1 EIF4G3 SPTAN1 ATMIN MPP4 FASTKD1 AMIGO2 DNAJB5 CACNA1G GEMIN7
PDSS1 ADCY9 CD14 OSTF1 SELENOT TARS2 RPP40 CIAO2A FOXJ2 RBM24 HSPB3 ERLIN2 DTNA MAF1 YPEL1 PIP5K1C CHST5 PIAS1 FAM53C DIXDC1 NCOR2 ULK1 KMT2A ZNFX1 FMO4
TMEM141 SEPTIN12 SLMAP LTBP1 SIK2 CYFIP1 FZD7 NT5DC3 TP53TG5 PDZRN4 RBPMS APOBEC4 TJP2 KLHDC3 CTAGE8 DBI PGM5 SLC2A14 IFFO2 PAXBP1 FMR1 SUSD5 ZNF275 KRTAP12-3 CIDEC
SPATA2 SBF1 CTIF HMCES CES5A DNAH10OS TRPM3 APOO DPM2 HBS1L MED31 ACTA2 RHBDD1 ZNF788P GFOD1 AP1S1 ATP10A SNRPA1 UNC45B GALNT2 INPP4B MTR LRCH1 HEY2 TADA3
SGCA HEATR3 R3HDM2 S100A11 SIK3 SAA2 ZDHHC16 HDAC7 SIN3A FEM1C BCLAF1 WASF2 CKM WBP2 STMN4 RGS3 PCDHGB3 FBXO38 NWD1 ZMYND19 TFDP1 INPP5K NIBAN1 DCBLD1 TAF5L
SSBP3 ATM LPP RELB PRELP IKBKE SP8 ZNF875 TSC22D2 CFC1 EMX2 MARCHF8 CREBBP CBX7 HACL2 NAALADL2 MYL1 CNOT1 TNS2 DPM3 SPHAR TPTE2 PTCHD4 APBB1 PDLIM3
L3MBTL4 ZNF667 DEAF1 KLB SH3BP5 PGAM2 IDH1 RIOK3 THSD4 SPRYD3 TMEM54 DZIP1L MOB2 CNOT10 ACKR4 NFX1 ZRANB1 NEMF STAR ABCD2 CRB1 FREM2 DCHS2 SMIM15 FBXO31
DNAJB6 PYCR1 ASPH ILK ANKDD1B H3-3A RERE CRHR2 MICAL2 JPT1 HERC1 DGKG AVPI1 SAMD4B UBR4 LDB1 PPP1R12A LTA4H CAPN3 SAA2-SAA4 TRNP1 SYNPO2 CCDC50 HNF4G PDE8A
BCAS3 RCC1L GPX3 NDE1 RPAIN UBXN4 ZSCAN5A PIK3IP1 ZNF529 GUF1 GOLPH3L POM121 BRD10 SLC51B IQCE ZNF8 FTO TMEM233 CHMP1B MOB3A JOSD1 PKIB ITPRID2 UBR1 CDS2
LGMN IRS2 ECSIT OSER1 YIPF1 KCNN1 TMEM18 PDK3 OVCH2 CELF4 RNF103 GALNT15 YPEL5 XIRP1 CD300A YWHAH SERGEF DCUN1D5 ADD1 PPP2R3A KIAA1217 PDK2 SRD5A3 CCDC150 TPM2
TMEM14C CNN1 HSPB7 SNRNP200 CTSC ZFAND5 CCDC180 SMTN PANK4 DLGAP4 ST6GAL1 CPNE6 CASZ1 PLCB4 AK2 HSD11B1 MYO16 CARD8 LONRF1 SUOX MIEF1 GLS2 POLR3E ICA1L ABCC1
WEE1 CSGALNACT1 RELA CCDC66 HES4 MTURN EIF2AK4 RNF32 CD46 DHPS TENT5B PDCD5 GLS ZCCHC4 KAT7 MADD TBC1D25 ARID1A RAD51AP2 MKKS ARR3 TYRO3 CYBA PTPRM MLF1
OMD STAMBPL1 CACNA1H CLRN3 TRIM14 PRDM11 MMACHC PRKN TIMP2 CPSF6 PBXIP1 EIPR1 IFNAR2 SENP7 EVC2 IL10 FOXN3 GIMAP8 PLA1A HRH2 PTPRR COG3 TMLHE DBNDD1 RNF17
PLEKHO1 CSRNP1 FAM131C ERGIC2 TCF25 OSBPL5 JPH2 AGO2 MAFK CASKIN2 MTSS2 CLTCL1 SORBS3 TIMM13 KCTD10 SPEN COL14A1 CSDC2 CYP2R1 CHD8 FAM131A CEP97 NUP210 ACOT4 HTN1
PJA2 SYK EIF4ENIF1 PTCHD1 TPM1 CYP4X1 GPRC5C NKD1 LAMB2 TAGLN MIOS ZNG1F MRPS15 GPR55 KDM4C PKN1 ADAM28 TCEAL3 LRP11 DMXL1 PELI1 MSN PLXNA2 TPD52L1 C14orf132
MYO18A JAM3 NR4A1 TMOD1 CASC3 UNG MLXIP MYBPHL H2AB2 ACAD9 PPP1R14A POFUT2 TERF2IP HDAC9 JTB BAZ2A HIBADH WFDC1 STMP1 KRTAP4-12 XYLT1 TRPM6 BICD2 MAMDC2 SLC4A8
PTH2 MAP7D3 KEL RNF115 DACT3 MCAM SH3PXD2B GLG1 SUPT6H U2SURP VCL JKAMP ARHGAP6 MAJIN LY96 HSBP1L1 BLTP1 BRI3BP HDDC3 PNPLA2 LPAR6 RAB38 CAPS2 KCNMA1 FBXO32
RPGRIP1 PSME2 ATF3 WDR47 WFS1 NPY5R SMC3 NETO2 SCIN UBXN8 RALGPS1 SOBP TYSND1 SETD1B ZP1 EBPL FAM216A TP53INP1 NMI SOX13 KPTN FILIP1L RPS3 MAP3K19 THRA
USP42 SRGAP1 MACF1 JUN CENPT KLF12 POU5F1 PPP1R16B CDNF OTUB2 KIF21B ARHGAP10 FGFR2 PALLD INSL3 TEAD3 MTCL2 TBL1XR1 INPP5A ARHGAP42 PIP TMEM252 GBP2 KY RHOB
TLN1 RUSC2 ERC2 SELENOP PRRC2B RD3L SLC12A4 SERPINE2 HSBP1 CASP1 FXR1 AXDND1 NXT2 RAP2C ZNF333 CRY2 NPIPA1 SDR16C5 TMEM182 ZBTB40 PCSK7 MKNK2 ISCU GABARAPL1 NPIPA7
ASB10 CASQ2 KMT2E TESK1 KIF20B ITGA5 RHOBTB2 MYH11 NUMA1 SF1 EMD PTGR1 AURKB CACNB2 KIF13A PHTF1 DHRS7C SAMM50 NFIC PDCL FBXO39 SNN
